Organism: Candida albicans SC5314
Source: Gene Ontology annotations
Aspect: biological process
Evidence codes: IEA electronic annotation

Genes annotated directly (1):
- SAC6 (fimbrin): acts upstream of or within, IEA

Further genes annotated to more specific terms (16):
- SPR28 (Spr28p)
- COF1 (cofilin)
- CAALFM_CR01180WA (uncharacterized protein)
- CAALFM_C106700WA (uncharacterized protein)
- SEP7 (septin)
- CDC11 (septin)
- BNR1 (Bnr1p)
- MLC1 (Mlc1p)
- RVS161 (amphiphysin-like protein)
- WAL1 (actin-binding protein)
- MYO1 (myosin 1)
- CAALFM_C401950WA (F-actin-capping protein subunit beta)
- BNI1 (formin)
- IQG1 (Iqg1p)
- CDC14 (phosphoprotein phosphatase)
- TPM2 (tropomyosin)

GO term: actomyosin contractile ring organization
A process which results in the assembly, arrangement of constituent parts, or disassembly of an actomyosin contractile ring.
Identifier: GO:0044837
Synonyms: cytokinesis, actomyosin contractile ring organization
Parent terms: is a cell cycle process; is a cortical actin cytoskeleton organization; is a actomyosin structure organization; part of cytoskeleton-dependent cytokinesis
Child terms with annotated genes: actomyosin contractile ring assembly (12); actomyosin contractile ring contraction (5); actomyosin contractile ring maturation (1)
